GO term: SCF ubiquitin ligase complex binding
Species: Drosophila melanogaster
Database: Gene Ontology annotations
Description: Binding to a SCF ubiquitin ligase complex.
Identifier: GO:1905761
Synonyms: CDL1 complex binding; CRL1 complex binding; Cul1-RING ubiquitin ligase complex binding; cullin-RING ligase 1 binding; SCF complex binding; Skp1/Cul1/F-box protein complex binding
Parent terms: is a protein-containing complex binding
Aspect: molecular function
Evidence codes: IBA biological aspect of ancestor; IDA direct assay

Genes annotated directly (1):
- mi (minus): enables, IDA PMID:19723762

Genes annotated directly: enables, IBA (5):
CG44006, CG44004, CG31633, CG14102, CG12520
